peptide-N4-(N-acetyl-beta-glucosaminyl)asparagine amidase activity
Saccharomyces cerevisiae S288C, Gene Ontology annotations

Catalysis of the reaction: 4-N-(N-acetyl-D-glucosaminyl)-protein + H2O = N-acetyl-beta-D-glucosaminylamine + peptide L-aspartate. This reaction is the hydrolysis of an N4-(acetyl-beta-D-glucosaminyl)asparagine residue in which the N-acetyl-D-glucosamine residue may be further glycosylated, to yield a (substituted) N-acetyl-beta-D-glucosaminylamine and the peptide containing an aspartic residue.

Identifier: GO:0000224
Synonyms: PNGase
Parent terms: is a hydrolase activity, acting on carbon-nitrogen (but not peptide) bonds, in linear amides
Aspect: molecular function
Evidence codes: IDA direct assay; IEA electronic annotation

Genes annotated directly (2):
- RAD23 (Rad23p): contributes to, IDA (has input PNG1) PMID:20016784
- PNG1 (peptide-N4-(N-acetyl-beta-glucosaminyl)asparagine amidase): enables, IDA PMID:10831608; IEA

Complexes and other annotated entities (1):
- Peptide:N-glycanase-Rad23 complex: enables, IDA PMID:11259433
